# Diverticulitis

Organism: Homo sapiens
Source: DisGeNET, all sources
Class: Disease or Syndrome

Score 0.3 or more (1):
- NALF1 (NALCN channel auxiliary factor 1)

Score 0.1 to 0.3 (4):
- COLQ (collagen like tail subunit of asymmetric acetylcholinesterase)
- ARHGAP15 (Rho GTPase activating protein 15)
- CALCB (calcitonin related polypeptide beta)
- PDE7B (phosphodiesterase 7B)

Score below 0.1, mostly text-mined (33):
- CRP (C-reactive protein)
- ARSA (arylsulfatase A)
- ACAD8 (acyl-CoA dehydrogenase family member 8)
- MMP1 (matrix metallopeptidase 1)
- MMP13 (matrix metallopeptidase 13)
- TNFSF15 (TNF superfamily member 15)
- ACR (acrosin)
- CD40 (CD40 molecule)
- CD40LG (CD40 ligand)
- FOLR2 (folate receptor beta)
- IBD2 (inflammatory bowel disease 2)
- IL6 (interleukin 6)
- IL18 (interleukin 18)
- LCN2 (lipocalin 2)
- LEP (leptin)
- MMP2 (matrix metallopeptidase 2)
- MMP9 (matrix metallopeptidase 9)
- SERPINA1 (serpin family A member 1)
- RET (ret proto-oncogene)
- SAG (S-antigen visual arrestin)
- CCL11 (C-C motif chemokine ligand 11)
- SLC6A4 (solute carrier family 6 member 4)
- TRBV20OR9-2 (T cell receptor beta variable 20/OR9-2 (non-functional))
- TH (tyrosine hydroxylase)
- HSP90B1 (heat shock protein 90 beta family member 1)
- VEGFA (vascular endothelial growth factor A)
- PHOX2B (paired like homeobox 2B)
- ADIPOQ (adiponectin, C1Q and collagen domain containing)
- IL18BP (interleukin 18 binding protein)
- LAMB4 (laminin subunit beta 4)
- CHPT1 (choline phosphotransferase 1)
- CLEC7A (C-type lectin domain containing 7A)
- DHDDS (dehydrodolichyl diphosphate synthase subunit)

UMLS: C0012813
